# Endothelial cells, Mandibular arch

Organism: Mus musculus
Source: singleCellBase
Tissue: Mandibular arch

Markers, PMID 30638444 (1):
Pecam1

Papers: Hedgehog signaling patterns the oral-aboral axis of the mandibular arch
